Organism: Homo sapiens
Source: GenCC gene-disease validity submissions

Genes (2):
- GH1 (growth hormone 1): strong (autosomal dominant, Ambry Genetics); strong (autosomal dominant, Labcorp Genetics (formerly Invitae)) PMID:10372722 PMID:11502827; supportive (autosomal dominant, Orphanet) PMID:19762173 PMID:22139958; strong (autosomal dominant, PanelApp Australia) PMID:1603635 PMID:2840669
- POU1F1 (POU class 1 homeobox 1): supportive (autosomal dominant, Orphanet) PMID:26612202

Disease: isolated growth hormone deficiency type II
Identifier: MONDO:0008250
